ZNF143 (zinc finger protein 143)
Homo sapiens, RegNetwork

Targets (51):
A2ML1, ASCL1, BCLAF1, BLNK, BUB1B, CAPS, CCNK, CCR10, CSF2, DEGS2, DMRT2, ENTPD1, ESCO2, ETFB, EVL, FUT3, FXYD3, GAS7, GJB3, GJB4, GSC, INHBB, IRX4, KRT80, KRTDAP,
LGALS7, LGALS7B, LTB4R2, PCYT1A, PIK3AP1, PLCG2, PRR15L, PTHLH, RNASE7, SBSN, SDR42E1, SERPINB13, SERPINB2, SERPINB3, SERPINB5, SERPINB7, SHD, SULT2B1, TALDO1, TFCP2L1, TGM1, TNFRSF17, TRAF3, UPK1B, ZC3H7A,
ZCCHC7
